# one-carbon compound transport

Organism: Rattus norvegicus
Source: Gene Ontology annotations
Aspect: biological process
Evidence codes: IEA electronic annotation

The directed movement of one-carbon compounds into, out of or within a cell, or between cells, by means of some agent such as a transporter or pore.

Genes annotated directly (1):
- Aqp8 (aquaporin 8): involved in, IEA

Further genes annotated to more specific terms (25):
Aqp1, Aqp10, Aqp3, Aqp4, Aqp5, Aqp6, Aqp7, Aqp9, Ca2, Hba-a1, Hba-a2, Hbb-b1, Hbb-b2, Hbb-bt, Hbbl1, Pou3f3, Rhag, Rhbg, Rhcg, Slc12a1, Slc14a1, Slc14a2, Slc14a2_v3, Umod, Upk3a

Identifier: GO:0019755
Synonyms: one carbon compound transport
Parent terms: is a transport
Child terms with annotated genes: carbon dioxide transport (14); urea transport (12); methylammonium transport (2)
